Organism: Homo sapiens
Source: Enrichr library Rummagene signatures
Set type: gene sets mined from supplementary tables of open-access papers
Resource: https://rummagene.com/

Labelled up (24):
IFIT2, MEIS3, MEIS3P1, MEIS3P2, PSME1, PYCARD, RAB26, RALY, RGMA, RGS11, RUNDC3A, SFRP5, SIGIRR, SLC38A3, SPTBN4, STAP2, SYT7, TESC, TMSB4X, TXN, UNC13A, VWC2L, WFS1, ZBTB42

Gene set: PMC6547541-13059 2019 1713 MOESM2 ESM.xlsx-Eig UP-Unnamed 32
Study: PMC6547541
